ICD10:C759
Homo sapiens, DISEASES (Jensen lab), knowledge channel; confidence from 1 to 5

Genes annotated directly (1):
- CDC73 (cell division cycle 73): confidence 5, MedlinePlus

Genes annotated directly: confidence 4, AmyCo (6):
APCS, APOA4, APOE, CALCA, CALCB, CHGB
